Organism: Mus musculus
Source: miEAA, miRWalk GO mature

microRNAs (2):
- mmu-miR-19b-3p
- mmu-miR-301b-3p

microRNA set: GO0016602 ccaat binding factor complex
